Gene class: Elevated expression in hippocampal dentate gyrus (brain cell type)
Species: Homo sapiens
Database: Human Protein Atlas

Genes (163):
- ACVR1C: (cell type enhanced, 160.4 nCPM)
- ADAD2: (cell type enhanced, 2.8 nCPM)
- ADAMTS16: (cell type enhanced, 285.9 nCPM)
- ADAMTS8: (cell type enhanced, 37.3 nCPM)
- ADGRG4: (cell type enriched, 3.1 nCPM)
- ADGRG7: (cell type enhanced, 1.7 nCPM)
- ADRA1A: (cell type enhanced, 910.2 nCPM)
- ADRA1B: (cell type enhanced, 115.4 nCPM)
- AHR: (cell type enhanced, 46.1 nCPM)
- AKAIN1: (cell type enhanced, 43.4 nCPM)
- ALDH1A2: (group enriched, 1054.7 nCPM)
- ALDOB (aldolase, fructose-bisphosphate B): (cell type enhanced, 5.6 nCPM)
- ALPK2 (alpha kinase 2): (cell type enhanced, 4.2 nCPM)
- ANKRD33B: (cell type enhanced, 247.4 nCPM)
- ANKRD62: (cell type enhanced, 20.8 nCPM)
- APOA2: (cell type enriched, 1.3 nCPM)
- AQP3: (group enriched, 6.8 nCPM)
- AQP9: (cell type enriched, 78.6 nCPM)
- ASIC5: (cell type enhanced, 2.0 nCPM)
- BDNF: (cell type enhanced, 336.0 nCPM)
- BPIFB1: (cell type enhanced, 1.2 nCPM)
- BTNL2: (cell type enhanced, 2.9 nCPM)
- C1QL2: (cell type enhanced, 21.9 nCPM)
- C1QL3: (cell type enhanced, 82.3 nCPM)
- C1QTNF9B: (cell type enhanced, 12.9 nCPM)
- CACNA2D4 (calcium voltage-gated channel auxiliary subunit alpha2delta 4): (cell type enhanced, 11.8 nCPM)
- CALB1: (group enriched, 97.7 nCPM)
- CAMK1: (cell type enhanced, 132.8 nCPM)
- CCDC85A: (cell type enhanced, 937.3 nCPM)
- CDH9: (cell type enhanced, 1333.8 nCPM)
- CENPW: (cell type enhanced, 17.0 nCPM)
- CHRNA1: (cell type enriched, 60.0 nCPM)
- CHRNG: (cell type enhanced, 1.2 nCPM)
- CHST13: (cell type enhanced, 1.4 nCPM)
- CHST9: (cell type enhanced, 365.6 nCPM)
- CKAP2L: (cell type enhanced, 1.3 nCPM)
- CLSPN: (cell type enhanced, 18.3 nCPM)
- CLSTN2: (cell type enhanced, 2288.4 nCPM)
- CNGB1: (cell type enhanced, 228.9 nCPM)
- COL19A1: (cell type enhanced, 385.8 nCPM)
- COL25A1: (cell type enhanced, 930.6 nCPM)
- COL2A1: (cell type enhanced, 5.7 nCPM)
- COL6A3: (group enriched, 63.2 nCPM)
- CRACDL: (cell type enhanced, 537.6 nCPM)
- CREG2: (cell type enhanced, 244.4 nCPM)
- DDO: (cell type enhanced, 14.6 nCPM)
- DEPDC1B: (cell type enhanced, 29.9 nCPM)
- DHRS2 (dehydrogenase/reductase 2): (cell type enhanced, 1.5 nCPM)
- DISP3: (cell type enhanced, 59.6 nCPM)
- DNAH8: (cell type enhanced, 13.6 nCPM)
- DNAJC5G: (group enriched, 24.5 nCPM)
- DSP: (group enriched, 23.6 nCPM)
- DUOXA1 (dual oxidase maturation factor 1): (cell type enhanced, 3.1 nCPM)
- DUSP9: (cell type enhanced, 11.1 nCPM)
- EDIL3 (EGF like and discoidin domains 3): (cell type enhanced, 2255.3 nCPM)
- EPHA7: (cell type enhanced, 902.2 nCPM)
- FAT4: (cell type enhanced, 225.0 nCPM)
- FHL2: (cell type enhanced, 118.6 nCPM)
- FLRT3: (cell type enhanced, 132.0 nCPM)
- G6PC2: (cell type enhanced, 3.7 nCPM)
- GABRQ: (cell type enhanced, 31.2 nCPM)
- GHSR: (cell type enhanced, 3.5 nCPM)
- GML: (cell type enhanced, 6.2 nCPM)
- GNA14: (cell type enhanced, 273.2 nCPM)
- GPC4: (cell type enhanced, 99.3 nCPM)
- GRM1 (glutamate metabotropic receptor 1): (cell type enhanced, 1515.5 nCPM)
- GRM2: (cell type enhanced, 33.9 nCPM)
- GRP (gastrin releasing peptide): (group enriched, 75.0 nCPM)
- HEATR9: (cell type enhanced, 5.4 nCPM)
- HIPK4: (cell type enhanced, 34.3 nCPM)
- HTR4: (cell type enhanced, 298.5 nCPM)
- HTRA4: (cell type enhanced, 5.5 nCPM)
- ICAM5: (cell type enhanced, 75.3 nCPM)
- IL22RA1: (group enriched, 2.1 nCPM)
- ITGA7: (cell type enhanced, 139.5 nCPM)
- ITGAD: (group enriched, 1.1 nCPM)
- JPH1: (cell type enhanced, 295.6 nCPM)
- KCNG3: (cell type enhanced, 82.0 nCPM)
- KCNH1: (cell type enhanced, 338.3 nCPM)
- KCTD16: (cell type enhanced, 2240.0 nCPM)
- KCTD4: (cell type enhanced, 37.4 nCPM)
- KLHL2: (cell type enhanced, 558.4 nCPM)
- KLHL34: (cell type enhanced, 20.9 nCPM)
- LHX2: (group enriched, 21.9 nCPM)
- LONRF3: (cell type enhanced, 54.5 nCPM)
- LRRC53: (group enriched, 20.7 nCPM)
- LRRC57: (cell type enhanced, 2.5 nCPM)
- LRRC72: (cell type enhanced, 1.8 nCPM)
- LYPD6B: (cell type enhanced, 216.9 nCPM)
- LYPD8: (cell type enhanced, 1.1 nCPM)
- MAS1: (cell type enhanced, 18.2 nCPM)
- MCOLN3: (cell type enhanced, 43.9 nCPM)
- MUC15: (cell type enhanced, 3.7 nCPM)
- MUC17: (cell type enhanced, 3.6 nCPM)
- MUC6: (cell type enhanced, 14.5 nCPM)
- MYO5B: (cell type enhanced, 168.5 nCPM)
- NELL2: (cell type enhanced, 2044.0 nCPM)
- NEUROG3 (neurogenin 3): (group enriched, 2.8 nCPM)
- NOX3: (cell type enhanced, 9.4 nCPM)
- NPTX2: (cell type enhanced, 87.2 nCPM)
- NPY1R: (cell type enhanced, 238.6 nCPM)
- NRN1: (cell type enhanced, 214.0 nCPM)
- NRP1: (cell type enhanced, 669.1 nCPM)
- NTF3: (cell type enhanced, 51.6 nCPM)
- OLFM1: (cell type enhanced, 388.1 nCPM)
- OR11A1: (group enriched, 5.0 nCPM)
- P2RX2: (cell type enhanced, 24.9 nCPM)
- PCDH20: (cell type enhanced, 75.1 nCPM)
- PCDHB2: (cell type enhanced, 9.1 nCPM)
- PDYN: (cell type enhanced, 25.4 nCPM)
- PLXNA4: (cell type enhanced, 1189.9 nCPM)
- POSTN: (cell type enhanced, 109.7 nCPM)
- PPFIA2: (cell type enhanced, 4705.4 nCPM)
- PPM1E: (cell type enhanced, 2643.5 nCPM)
- PPP1R1A: (cell type enhanced, 58.5 nCPM)
- PROP1: (cell type enhanced, 2.5 nCPM)
- PROX1: (cell type enhanced, 215.1 nCPM)
- PTGFR: (cell type enhanced, 53.5 nCPM)
- PTH2R: (cell type enhanced, 95.4 nCPM)
- RFX3: (cell type enhanced, 2844.9 nCPM)
- RIN1: (cell type enhanced, 45.7 nCPM)
- SAMD3: (cell type enhanced, 483.7 nCPM)
- SCART1: (cell type enriched, 161.3 nCPM)
- SCNN1G: (cell type enhanced, 9.7 nCPM)
- SEMA5A: (cell type enhanced, 1239.8 nCPM)
- SERPINA10: (cell type enhanced, 1.1 nCPM)
- SGCG: (cell type enhanced, 28.4 nCPM)
- SLA: (group enriched, 44.9 nCPM)
- SLC29A4: (cell type enhanced, 91.3 nCPM)
- SLC30A3: (cell type enhanced, 96.1 nCPM)
- SLC47A1: (cell type enhanced, 215.7 nCPM)
- SLC7A14: (cell type enhanced, 291.6 nCPM)
- SMAD9: (group enriched, 82.5 nCPM)
- SPANXN4: (cell type enhanced, 1.6 nCPM)
- SPHKAP: (cell type enhanced, 929.0 nCPM)
- SPINK8: (cell type enhanced, 29.2 nCPM)
- SPON1 (spondin 1): (cell type enhanced, 545.6 nCPM)
- ST6GALNAC5: (cell type enhanced, 2450.7 nCPM)
- STXBP6: (cell type enhanced, 674.7 nCPM)
- SYDE2 (synapse defective Rho GTPase homolog 2): (cell type enhanced, 53.9 nCPM)
- SYNPR: (cell type enhanced, 1174.4 nCPM)
- TAF7L: (cell type enhanced, 50.1 nCPM)
- TBC1D26: (cell type enhanced, 17.7 nCPM)
- TCF21: (cell type enhanced, 3.4 nCPM)
- TDO2 (tryptophan 2,3-dioxygenase): (cell type enhanced, 64.3 nCPM)
- TDRD9: (cell type enhanced, 47.7 nCPM)
- TECTB: (cell type enhanced, 1.4 nCPM)
- THOC3: (cell type enriched, 125.6 nCPM)
- TLL1: (cell type enhanced, 961.0 nCPM)
- TMC2: (cell type enhanced, 45.3 nCPM)
- TMEM200A: (cell type enhanced, 103.0 nCPM)
- TMEM213: (cell type enhanced, 8.3 nCPM)
- TMEM244: (cell type enhanced, 52.9 nCPM)
- TMT1B (thiol methyltransferase 1B): (cell type enhanced, 12.2 nCPM)
- TNNT2 (troponin T2, cardiac type): (cell type enriched, 62.9 nCPM)
- TRHR: (cell type enhanced, 30.9 nCPM)
- TRIM54 (tripartite motif containing 54): (cell type enhanced, 37.3 nCPM)
- TRPA1: (cell type enhanced, 14.5 nCPM)
- ULBP1 (UL16 binding protein 1): (cell type enhanced, 1.7 nCPM)
- VAX2: (group enriched, 7.1 nCPM)
- WNK4: (group enriched, 29.3 nCPM)
- ZDHHC19: (cell type enhanced, 14.5 nCPM)
- ZNF488: (group enriched, 17.9 nCPM)
